SYCN (Homo sapiens): relations recorded in curated interaction databases

SYCN interacts with AIP (BioGRID) [PMID 33961781]; BIRC2 (BioGRID) [PMID 33961781]; CNTNAP1 (BioGRID) [PMID 33961781]; COL14A1 (BioGRID) [PMID 33961781]; H2BC9 (IntAct/BioGRID) [PMID 30021884]; HSPA5 (BioGRID) [PMID 33961781]; SULF1 (BioGRID) [PMID 33961781].